Kinase: ALPK1 (alpha kinase 1)
Species: Homo sapiens
Database: KEA3, STRING library
Content: functional partners from STRING

Associated proteins (243):
CIB2, MYL2, CARMIL1, EFCAB11, LPCAT1, PRMT3, SLCO2B1, KCNIP4, NCS1, PALLD, SCGN, BNC2, PVALB, KCNK10, TOP2B, SPATA21, BCKDHA, GUCA1B, PPP3R2, CALM2, EEF2K, PPP1R3A, SYT9, TRPM2, H2AC11,
MYO1H, CALB2, MYL1, BTN2A1, TRPM5, CALML4, IFI30, ALOXE3, KLHL17, TRPM8, GNAI2, LPCAT4, RHBDL3, CXCL6, ARL4C, MAPK3, IL6, TNNC1, ARL4A, CETN1, RPS27, TNNC2, SCGB1D2, CYP17A1, SPEG,
GPAT4, SLC17A1, AGPAT2, SUB1, ARRDC3, KCNIP3, ARHGEF40, ALPK2, TRPM3, TMEM68, CXCL2, VEGFD, PDZK1, FCGR1BP, MYH9, KCNIP2, RNASEL, MYL5, CIB4, MYL10, HPCA, PITPNC1, H2AC15, PDZD2, CLXN,
RUNDC3A, UMODL1, PSMD7, OCM, FAM241A, AGPAT4, CABP1, SKAP1, LCLAT1, FAM78B, CXCL3, CALML5, NEU2, EFCAB6, NCALD, RAB14, MYL11, SIDT2, MYL6, CALML3, GUCA1C, S100A11, ANK2, CALML6, INSL3,
CABP4, A1CF, RND2, SART3, TRIM46, CABP5, ERN2, TIFA, MON1B, AGO3, RIPK2, PRKG2, MYC, H2AC17, AGK, GAPDH, ALPK3, HPCAL1, HAL, AUP1, PPP3R1, SLC17A4, CIB3, USP32, AGPAT3,
H2AC13, MYL12B, LPCAT2, A1BG-AS1, NOD1, MYLK, MYL9, EFCAB3, CALM1, MYL7, RAD1, UNC5C, CXCL5, MAPK1, CHP2, GRID1, POLD4, NDUFS7, LARP7, HPCAL4, CIB1, SLC22A11, EFCAB7, TXK, DRC8,
TARS2, AP1AR, MYO1A, EFCAB13, MRPL40, MSMB, TESC, TRAK2, MED11, CXCL8, LCT, MYL12A, CCDC91, CETN3, CETN2, LRRN2, MYO1D, PAK1, HNF4G, FCGR1A, AGPAT5, CXCL1, AIF1, OCM2, SLC16A9,
MYO1C, TACC2, MYL4, NEUROG2, EEF2, KIF3C, TRAF6, PSMB2, CALB1, MYO1G, YARS1, EFCAB9, GPAT3, PICK1, PHF11, AIF1L, VSNL1, TLK2, TPMT, ZGRF1, GUCA1A, CSN2, CDON, CAMK2B, SLC22A12,
CABP2, SLC2A9, RRBP1, HSD17B2, HSD3B1, CABP7, TRPM7, DIDO1, NEBL, CNN3, TRMT11, DST, SLK, CALN1, MYL6B, PPP1R9B, CADM2, CHP1, TTN, ABCG2, PPP2R2A, HSD17B4, FAM222A, MYL3, ERN1,
ELOVL6, RCVRN, ELP2, TRPM1, AGPAT1, CDHR1, TRPM4, KTN1, ZNF695, LPGAT1, TRPM6, CD164, MYO1B, UBA6, H2AC16, SLCO1B3, KCNIP1, CALM3
